# Anemia of chronic disease

Organism: Homo sapiens
Source: Enrichr library PheWeb 2019
Set type: genes mapped to variants associated with a trait
Resource: http://pheweb.sph.umich.edu/

Genes (12):
- CD109 (CD109 molecule)
- COL6A2 (collagen type VI alpha 2 chain)
- DDR2 (discoidin domain receptor tyrosine kinase 2)
- GLIS3 (GLIS family zinc finger 3)
- GRAMD1B (GRAM domain containing 1B)
- IER5 (immediate early response 5)
- MAGEC2 (MAGE family member C2)
- MYLIP (myosin regulatory light chain interacting protein)
- PELI2 (pellino E3 ubiquitin protein ligase family member 2)
- PRR5 (proline rich 5)
- SCN5A (sodium voltage-gated channel alpha subunit 5)
- SEPTIN6 (septin 6)
